Organism: Sus scrofa
Source: Gene Ontology annotations
Aspect: biological process
Evidence codes: IEA electronic annotation

Genes annotated directly (1):
- RAPGEF3 (Rap guanine nucleotide exchange factor 3): involved in, IEA

Further genes annotated to more specific terms (9):
ADAM9, ADGRB1, CD53, DCSTAMP, EHD2, MYOD1, SCGB3A1, TREM2, TYROBP

GO term: positive regulation of syncytium formation by plasma membrane fusion
Any process that increases the frequency, rate or extent of the formation of a syncytium, a mass of cytoplasm containing several nuclei enclosed within a single plasma membrane, by the fusion of the plasma membranes of two or more individual cells.
Identifier: GO:0060143
Parent terms: is a positive regulation of cellular component organization; is a regulation of syncytium formation by plasma membrane fusion
Regulates: positively regulates syncytium formation by cell-cell fusion
Child terms with annotated genes: positive regulation of macrophage fusion (4); positive regulation of myoblast fusion (5)
